Gene list: PMC2386920__F7
Species: Homo sapiens
Database: Harmonizome dataset PFOCR Pathway Figure Associations 2024
Description: IRF-5 in the innate antiviral response (Pathway Figure Optical Character Recognition, )
Study: PMC2386920
Link: https://pfocr.wikipathways.org/figures/PMC2386920__F7.html
Set type: pathway
Association: protein-pathway associations extracted from figures in published literature
Measurement: association by literature curation

Genes (10):
- MYD88 (MYD88 innate immune signal transduction adaptor)
- TBK1 (TANK binding kinase 1)
- RIGI (RNA sensor RIG-I)
- TLR7 (toll like receptor 7)
- IRF3 (interferon regulatory factor 3)
- TLR9 (toll like receptor 9)
- IRF5 (interferon regulatory factor 5)
- IRF7 (interferon regulatory factor 7)
- TRAF6 (TNF receptor associated factor 6)
- IRAK1 (interleukin 1 receptor associated kinase 1)
